Organism: Xenopus laevis
Source: Alliance of Genome Resources disease annotations
Evidence codes: IEA electronic annotation

Associated genes (2):
- slc33a1.L (solute carrier family 33 (acetyl-CoA transporter), member 1 L homeolog): implicated via orthology, IEA based on SLC33A1 (Hsa)
- slc33a1.S (solute carrier family 33 (acetyl-CoA transporter), member 1 S homeolog): implicated via orthology, IEA based on SLC33A1 (Hsa)

Disease: hereditary spastic paraplegia 42
A hereditary spastic paraplegia that has material basis in mutation in the SLC33A1 gene on chromosome 3q25.31.
Identifier: DOID:0110794
Synonyms: autosomal dominant spastic paraplegia 42; autosomal dominant spastic paraplegia type 42; SPG42
Parent terms: is a autosomal dominant disease; is a hereditary spastic paraplegia
